Compound: brimonidine
Species: Homo sapiens
Database: DSigDB
Evidence: PubChem bioassay activity

Targets (8):
- ALDH1A1 (aldehyde dehydrogenase 1 family member A1): Potency 15.8489 uM
- DLD (dihydrolipoamide dehydrogenase)
- EHMT2 (euchromatic histone lysine methyltransferase 2): Potency 15.8489 uM; Potency 18.8876 uM
- HPGD (15-hydroxyprostaglandin dehydrogenase): Potency 22.3872 uM
- MCL1 (MCL1 apoptosis regulator, BCL2 family member)
- MPI (mannose phosphate isomerase)
- RGS4 (regulator of G protein signaling 4): Potency 18.8876 uM
- VDR (vitamin D receptor): Potency 44.6684 uM
